GO term: negative regulation of T cell extravasation
Species: Rattus norvegicus
Database: Gene Ontology annotations
Description: Any process that stops, prevents or reduces the frequency, rate or extent of T cell extravasation.
Identifier: GO:2000408
Synonyms: negative regulation of T lymphocyte extravasation; negative regulation of T-cell extravasation; negative regulation of T-lymphocyte extravasation
Parent terms: is a negative regulation of cellular extravasation; is a negative regulation of T cell migration; is a regulation of T cell extravasation
Regulates: negatively regulates T cell extravasation
Aspect: biological process
Evidence codes: IEA electronic annotation; ISO sequence orthology

Genes annotated directly (1):
- Il27ra (interleukin 27 receptor subunit alpha): involved in, IEA; ISO
